Phenotype: abnormal cytokinesis
Species: Drosophila melanogaster
Database: FlyBase phenotype annotations (phenotypic class, or the anatomical structure affected)
Description: Phenotype that is any abnormality in cytokinesis (GO:0000910). 'cytokinesis' is defined as: 'The division of the cytoplasm and the plasma membrane of a cell and its partitioning into two daughter cells.'
Identifier: FBcv:0000433
Synonyms: cytokinesis defective
Parent terms: is a abnormal cell cycle
Aspect: phenotypic class

Genes whose perturbation gives this phenotype (86):
- pAbp (poly(A) binding protein): pAbp<duo>
- Grip91 (Gamma-tubulin ring protein 91): Grip91<3> (male limited) PMID:12571290; Grip91<S> (male limited) PMID:12571290
- fermata (fermata): fermata<Z5477> (male, recessive) PMID:15004238
- Rab11 (Rab11): Rab11<93Bi> (male) PMID:17914057
- CG32069 (uncharacterized protein): Insep<N> (larval stage) PMID:40991444
- fbl (fumble): fbl<1> (male) PMID:11238410
- Pex16 (Peroxin 16): Pex16<EY05323> PMID:19933170
- sip2 (septin interacting protein 2): sip2<7> (larval stage) PMID:30726162
- CycB3 (Cyclin B3): CycB3<Δ> PMID:12620185; CycB3<2> PMID:12620185
- Pex10 (Peroxin 10): Pex10<7> PMID:19933170; Pex10<10> PMID:19933170
- Sgt1 (suppressor-of-G2-allele-of-skp1): Sgt1<s2383> PMID:22248825
- ms59I-26A (ms59I-26A): ms59I-26A<P>
- ovo (ovo): ovo<D1r+>
- feo (fascetto): feo<S27> PMID:15341744; feo<EA86> PMID:15341744; feo<unspecified> PMID:15341744
- Mer (Merlin): Mer<3> PMID:18186933
- cia (ciambella): cia<Z4674> (male, recessive) PMID:15004238; cia<Z2269> (male, recessive) PMID:15004238
- ALiX (ALG-2 interacting protein X): ALiX<f03094> (oogenesis) PMID:31607533; ALiX<f03094> PMID:25635693; ALiX<3> PMID:25635693
- Arf6 (ADP ribosylation factor 6): Arf6<1> (male) PMID:18039970
- Sec8 (Secretory 8): Sec8<Z1010> (male, recessive) PMID:15004238
- twe (twine): twe<1> PMID:8620860
- ghi (ghiberti): ghi<Z0287> (male, recessive) PMID:15004238; ghi<Z1497> (male, recessive) PMID:15004238
- bns: bns<Z3021> (male, recessive) PMID:15004238
- thr (three rows): thr<1> PMID:8305737; thr<1> PMID:15671062
- Gorab (Golgin, RAB6 interacting): Gorab<WT.Ubq.C-GFP> (spermatogenesis) PMID:29892014
- zip (zipper): zip<z2097> (male, recessive) PMID:15004238
- bam (bag of marbles): bam<Δ86> PMID:9334284
- sau (sauron): sau<Z2217> (male, recessive) PMID:15004238
- hyx (hyrax): hyx<HT622> (somatic clone) PMID:36223339
- fws (four way stop): fws<Z1201> (male, recessive) PMID:15004238; fws<Z0161> (male, recessive) PMID:15004238
- bgcn (benign gonial cell neoplasm): bgcn<QS2> PMID:9334284
- l(3)hem (lethal (3) hematopoiesis missing): l(3)hem<1> (larval stage, recessive)
- ens (ensconsin): ens<HP36480> PMID:24687279
- hfp (half pint): hfp<EP3058> (embryonic stage, recessive) PMID:14993190
- ifc (infertile crescent): ifc<59I> (male, recessive) PMID:9819060
- sqh (spaghetti squash): sqh<AX3> (somatic clone) PMID:17656094; sqh<A21.Tag:FLAG> PMID:9927594; sqh<1>; 2 more
- shn (schnurri): shn<3.3> (somatic clone, spermatogenesis) PMID:9334286; shn<7.1> (somatic clone, spermatogenesis) PMID:9334286
- asl (asterless): asl<1> (male, recessive)
- vib (vibrator): vib<EP513> (male) PMID:17914057; vib<j5A6> PMID:16431372; vib<Z3934> PMID:16431372; 3 more
- Zw10 (Zeste-white 10): Zw10<4> (recessive) PMID:8794856; Zw10<16> (recessive) PMID:8794856; Zw10<17> (recessive) PMID:8794856; 2 more
- rux (roughex): rux<9> (recessive) PMID:8020092
- aust (australin): aust<1> (male) PMID:18268101
- Pex12 (Peroxin 12): Pex12<f01300> PMID:19933170
- mtsh (mitoshell): mtsh<Z2-2620> PMID:20491580; mtsh<Z2-3484> PMID:20491580
- KrT95D (Krueppel target at 95D): Pacs<Z1610> (male, recessive) PMID:15004238
- eRF3 (eukaryotic translation release factor 3): eRF3<63D> PMID:9556329
- Exo84 (Exocyst 84): Exo84<Z4840> (male, recessive) PMID:15004238
- Pex2 (Peroxin 2): Pex2<HP35039> PMID:19933170
- betaTub85D (beta-Tubulin at 85D): βTub85D<432> PMID:8330671; βTub85D<7> (male, recessive) PMID:3134362; βTub85D<8> (male, recessive) PMID:3134362; 1 more
- Cog7 (Component of oligomeric golgi complex 7): Cog7<unspecified> PMID:22946051
- scra (scraps): scra<8> PMID:19297411; scra<03427> (germline clone, male) PMID:20237160
- tum (tumbleweed): tum<DH15> (recessive) PMID:16280552; tum<347> (somatic clone) PMID:15738386
- sti (sticky): sti<KG01697> PMID:15371536; sti<1> PMID:15371536; sti<dck2> PMID:15371536
- dia (diaphanous): dia<Z5930> (male, recessive) PMID:15004238; dia<Z4053> (male, recessive) PMID:15004238; dia<1> (recessive) PMID:7821209; 2 more
- brun (brunelleschi): brun<Z0704> (male, recessive) PMID:15004238; brun<Z3358> (male, recessive) PMID:15004238
- Klp61F (Kinesin-like protein at 61F): Klp61F<07012> PMID:15367580
- pnut (peanut): pnut<XP> (recessive) PMID:8181057
- Lkb1 (Lkb1 kinase): Lkb1<4A4-2> PMID:22248825
- l(2)GA1019 (lethal (2) GA1019): l(2)GA1019<GA1019> (embryonic stage, recessive) PMID:9637687
- Rab1 (Rab1): Rab1<Z4144> (male, recessive) PMID:15004238
- fwd (four wheel drive): fwd<Z0453> (male, recessive) PMID:15004238
- asp (abnormal spindle): asp<1> PMID:11352927
- Rho1 (Rho1): Rho1<72O> (embryonic stage, recessive) PMID:10485851; Rho1<72R> (recessive) PMID:10485851; Rho1<72O> PMID:10719887
- pav (pavarotti): pav<M187> (embryonic stage, recessive) PMID:9585508; pav<M547> (embryonic stage, recessive) PMID:9585508; pav<B200> (somatic clone) PMID:15738386; 2 more
- ms(2)3R (male sterile (2) 3R): ms(2)3R<1> (male, recessive) PMID:4622314
- pbl (pebble): pbl<3> PMID:9226453; pbl<3> PMID:1487486; pbl<2> PMID:12620185; 7 more
- Det (Deterin): Det<Z2775> (heat sensitive) PMID:21865602; Det<Z2775> (male, recessive) PMID:15004238
- f7 (f7): f7<1> (recessive) PMID:9267182; f7<1> (male)
- AMPKalpha (AMP-activated protein kinase alpha subunit): AMPKα<1> PMID:22248825
- HBS1 (HBS1): HBS1<1> (adult stage, male) PMID:30824860
- Pex13 (Peroxin 13): Pex13<KG04339> PMID:19933170
- dup (double parked): dup<a1> PMID:15671062
- bel (belle): bel<neo30> PMID:15572142
- CycB (Cyclin B): CycB<2> PMID:12620185; CycB<S.hs> PMID:12620185
- l(2)gd1 (lethal (2) giant discs 1): l(2)gd1<d7> (germline clone) PMID:25647097
- chic (chickadee): chic<unspecified> (male) PMID:12134082
- bond (james bond): bond<Z3437> (male) PMID:18804373; bond<Z3437> PMID:19933170; bond<Z5274> PMID:19933170; 3 more
- sli (slit): sli<unspecified> PMID:11688564
- fsco (four score): fsco<Z1376> (male, recessive) PMID:15004238
- pim (pimples): pim<IL> PMID:15671062
- chb (chromosome bows): chb<7> PMID:15240569
- sktl (skittles): sktl<2.3> (germline clone) PMID:20237161
- shrb (shrub): shrb<EY05194> (dominant) PMID:25647097; shrb<G5> (dominant) PMID:25647097; shrb<O3> (dominant) PMID:25647097; 1 more
- polo (polo): polo<S025604> (embryonic stage 4) PMID:21852958; polo<11> (dominant, embryonic stage 4, maternal effect) PMID:21852958; polo<1> (spermatogenesis) PMID:9813088; 1 more
- sgo (smeagol): sgo<Z0742> (male, recessive) PMID:15004238
- Pex1 (Peroxin 1): Pex1<s4868> PMID:19933170
- Myb (Myb oncogene-like): Myb<MH107> PMID:12032301
